# regulation of synaptic vesicle recycling

Organism: Rattus norvegicus
Source: Gene Ontology annotations
Aspect: biological process
Evidence codes: IMP mutant phenotype

Any process that modulates the frequency, rate or extent of synaptic vesicle recycling.

Genes annotated directly (2):
- Fgf14 (fibroblast growth factor 14): acts upstream of or within, IMP PMID:23831029
- Vamp2 (vesicle-associated membrane protein 2): involved in, IMP PMID:21808019

Further genes annotated to more specific terms (45):
AABR07013776.1, Abca13, Actb, Actg1, Actg1l1, Ap2m1, Arpc3, Bcl2l1, Btbd9, Calm1, Calm2, Calm3, Cxadr, Cyfip1, Dgkq, Dnm1, Dnm1l, Dnm3, Gripap1, Kcnc3, Lrrk2, Mff, Mylk, Nlgn1, Ophn1,
Park7, Pclo, Picalm, Pip5k1c, Plaa, Ppp3cb, Ppp3cc, Prkn, Rac1, Rock1, Scamp5, Sh3gl1, Slc17a7, Snap91, Snx9, Stx1b, Syt11, Syt7, Tor1a, Vamp4

Identifier: GO:1903421
Parent terms: is a regulation of transport
Regulates: regulates synaptic vesicle recycling
Child terms with annotated genes: regulation of recycling endosome localization within postsynapse (1); regulation of synaptic vesicle endocytosis (39); negative regulation of synaptic vesicle recycling (3); positive regulation of synaptic vesicle recycling (16)
